# mantle zone of r10BM

Organism: Mus musculus
Source: Enrichr library Allen Brain Atlas
Set type: genes expressed above or below the brain average in a brain structure
Resource: http://www.brain-map.org/

Up-regulated or higher (301):
Bdkrb2, Srprb, Prss45, Anln, Gcnt2, C5ORF45, Abtb2, Sdr16c5, C5ar1, Setbp1, Gjd2, Lgsn, Lox, ZNF408, Nsmce1, Mogat2, Fam76b, Tnni3, Ttc34, Maml3, Dnase1l3, Lrriq4, Abcc2, Lsm6, Jarid2,
Nlrp2, Zfp341, Msh6, C1ORF53, Relb, Troap, Alppl2, Mlxipl, Ctrl, Iqcf5, Shh, Kank2, Kcng1, Tph2, Dcstamp, Acot8, Aspn, Eif4enif1, Atp10b, Mrpl32, Pla2g10, Sephs1, Mtap, Rph3al, Krt32,
Lrrc8e, Gpx7, Med8, Itpr3, Aqr, Pnma5, Efhd1, Rnf139, Slc25a35, Aif1, Hnf4a, Nufip1, Mdc1, Sec16b, Calcb, Tbc1d8b, Traf5, Adm, Mall, Arrdc2, Hscb, Wnt8b, Tssc4, P2ry10, Ttll6,
Grin3b, Iho1, Mast4, Gabrg1, Cop1, C3ORF30, C20ORF195, Trmt11, Slc6a4, Btk, Dhrs9, Npc1l1, Ndufaf1, Ryr3, Palb2, H3c8, Foxi1, Ercc8, Bach2, Ctsw, Bsnd, Dpysl4, Fgb, Pcolce, Tada2a,
Sema5b, Endog, Ube2g2, C16ORF13, Gja8, Cradd, Slc22a13, A4galt, Gbe1, Gjb1, Tns2, Lmo2, Pax7, Tram2, Fam170b, Fam170a, Mki67, Ptprcap, Hspb1, Or52l1, Slc25a31, Lgals1, Slamf9, Atm, Ryk,
Irak3, Rbm4b, Hdac9, Nipal4, Gpn3, Ears2, Pla2g4a, Pde1c, Agpat3, Pfn4, Abcb11, Ubqlnl, Gcnt3, Taf1d, Ptprt, Il20ra, Shq1, Pik3cg, Rabl3, Pou4f1, Ikzf1, Zfp518a, Pou4f3, Nfatc2ip, Cnih3,
Tcfl5, Stil, Mob3b, Chodl, ZNF567, Cnot6l, SLCO6A1, Gfap, Pate2, Cast, Mpz, Utp6, Stag3, Gpsm3, Layn, Srpk3, Unc13c, Cenpp, Fgf20, Ptar1, Ctf1, Zfp474, Hoxd4, Casp8ap2, Tmem204,
Rpap1, Samd11, Abhd11, Mpzl2, Sema3c, Slc16a10, Scube2, Mettl22, Insig1, Abca7, Mogat1, Plxna3, Ttll9, Il17rc, Cpxm2, Arg1, Trim28, Panx3, Pnpla7, Ncoa4, Tnip3, Hoxb13, Nfe2l2, Mdk, Runx1,
Tbxa2r, Slc44a4, Mpp4, Lrrc10b, Rnf20, Myh7, Pde4b, Brdt, Uts2, Evx2, Nek9, Dkk4, Cyp26b1, Sell, Lamp1, Eddm3b, Ano2, Hs1bp3, Nox1, Galnt12, Abca4, Hmgcs2, Gyg1, Fbxl9, Anxa2,
C3ORF52, Cldn12, Cass4, Ly75, Itga3, Frs3, Slc12a8, Slc5a7, Mtbp, C2cd2, Mtf2, Dapk2, Bbs10, Ocm, Ptk7, Sprr3, Dcn, Wee2, Gemin4, Trib3, Angptl1, Dpm3, Kmo, Nalf1, Cdkn2b,
Dnajb7, Hars2, Selenov, Sack1e, Pigw, Adam19, Rims4, Wnt2b, Cdc14a, Spesp1, Dnai3, Crh, Klhl15, Btbd1, Pou2f1, Lhx5, Fktn, Adamts16, Prkca, Gbx2, Top2a, Rbm3, Sema4a, Riok1, Sprr1a,
Cst11, Ptx4, Stat5a, Zfp503, Nr3c2, Ptpn18, Nfkbie, Pdk3, Baz2b, Elf4, Samd3, Rbmx2, Dnajc3, Slc18a3, Fgf13, H1f8, Snx22, Sfmbt2, Or6s1, Entrep1, Sfn, Prdm9, Sfrp1, Tmem160, Hcrtr2,
Creb3l1

Down-regulated or lower (300):
Glt8d1, Sfi1, Mboat2, Bmp15, Tubgcp5, Prpf6, Eif2ak1, Atcay, Acot2, Fbh1, Pm20d1, Slc35e4, Etf1, Zfp28, Arhgef5, Zc3h10, Rac1, Sorcs3, Kcnk4, Zfand6, Nphp3, Mlph, Zfp692, Eed, Mta1,
Hcfc2, Mrpl16, Mmp12, Pf4, Cmklr2, Rpe, Arfgap1, Spa17, Lamc3, Rce1, Klhdc9, Nusap1, Srpk1, Psmc3ip, Chst1, Cirbp, Zfp407, Flot1, Ppa2, Ctu1, Adipoq, B3GNT1, Arid4a, Fcho1, Dchs1,
Luc7l3, Pdzd8, Zbtb8b, Cdk5rap3, Kdm5a, Hsbp1, Chl1, Zmym6, Cd300c, Imp4, Hsd17b12, Harbi1, Mta2, Cars1, Dhx8, Mgat4c, Ndufa5, Mccc2, Senp6, Nop14, Oaf, Papolg, Wdr37, Arhgap9, Doc2b,
Chpf2, Rnase1, Utp23, Copz1, Kcnk16, Prok2, Dnaja3, Ppp1r42, Tbcb, Rdh16, Inpp5d, Hcfc1, Leng8, Mnt, Miip, Gatd1, Rbm12, Prss58, Zfp46, Ube2d3, Kif1a, C9ORF78, Mrpl36, Cbx7, Pnoc,
St3gal4, Dock6, Epha5, Txnl4a, Per3, Cbx4, Rnf114, Pole, Xpo6, Fkbp11, Prcc, Nudt3, Nfs1, Csrnp3, Phtf1, Creb3l4, Septin12, Cenpw, Frs2, Cenpm, Prdm11, Trim6, Slc35f4, B3gat1, Atat1,
Zgpat, Mpp2, Bri3bp, Gnl3, Def8, Dhrs7b, Cd47, Cps1, Tank, Tmem116, Mknk1, Mrpl43, Edc4, Cenpe, Vav3, Fzd7, Slc25a36, Stambp, Ovgp1, Ext2, Armc1, Gpr39, Ppp1r3c, Bcap29, Mllt1,
Tacc3, Cspg4, Wnk1, Fbxo21, Elk4, Ccdc73, Cxxc1, Map3k9, Tppp, Azgp1, Tdrkh, Cyth1, Atp5pd, Cul1, Serpinb11, Dsn1, Tmem222, Tfeb, Taf8, Nono, C16ORF70, Oxr1, Matr3, Selenom, Gdap1l1,
Parp6, Srrt, Phf1, Fzr1, Rrh, Tia1, Ebf4, Tktl2, Cnih4, Inha, Klf2, Cdk5r2, Atp6v0d1, H4c16, Calhm2, Atf7ip, Aebp2, Palm, Pmvk, Sspn, Ell, Nfkbiz, Copb1, Otos, Carf,
Mettl25b, Etv1, Dcaf13, Mlst8, Large2, Sema6b, Papss2, C2cd2l, Ambp, Cdcp2, Pcdhb15, Dph3, Med13l, C11ORF54, Mark3, Tbkbp1, Tmem134, Rassf10, Armcx6, Zeb1, Rplp0, Lin37, Blk, Fam161b, Fabp7,
Bcl7a, Tbpl2, Togaram2, Pkhd1, C19ORF70, Ikbip, Gpx8, Snx25, Ifit2, Toe1, B9d2, Sfrp5, Calr, Gga1, Bub3, Eci1, Mmp10, Aven, Bbs9, Pten, Narf, CCDC169-SOHLH2, Slc2a1, Irf2bp1, Chtf8,
Rbm8a, Arl4c, Cpox, Taf1a, Mindy2, Mapkapk5, Pik3r2, Mrps16, Ehhadh, Suz12, Trim17, Tmed10, Ddx18, Rnf145, Megf6, Tmem150a, Lrrc59, Rpl22, CES3, Cwc27, Lbh, Snx30, Azi2, Kif3b, Asgr2,
Snx2, Lrrc2, Dnajc10, Usp3, Arpc5l, Rsl1d1, FUT10, Naa35, Creb3l2, Sh2d5, Tspyl4, Brwd3, Agrp, Apoh, Bod1, Sox9, Stxbp2, Psors1c2, Cavin3, Itm2a, Appl1, FAHD2B, Pabir1, ZNF416, Smad7
